# JR

Organism: Homo sapiens
Source: Enrichr library DepMap CRISPR GeneDependency CellLines 2023
Set type: genes whose CRISPR knockout reduces the fitness of a cancer cell line
Resource: https://depmap.org/

Genes (627):
AARS2, ABHD11, ADSS2, AIFM1, AKAP8L, AKTIP, ALKBH5, AMBRA1, ANKRD17, ANKRD52, ANKRD65, AP3B1, APC, AQP10, AQP7, ARF1, ARHGAP11A, ARHGEF5, ARID2, ARMC10, ASB6, ATP23, ATP2C1, ATP5ME, ATP5MG,
ATP5PF, ATXN7L3, AURKAIP1, B4GALT1, B4GALT3, BAP1, BBLN, BCOR, BCS1L, BEST3, BET1, BLTP3A, BRIP1, C12orf56, C16orf86, C18ORF21, C1orf122, C1orf56, C1QBP, C2orf68, CAB39, CACNB3, CARS2, CASC3, CBFB,
CBLL1, CCDC12, CCDC137, CCDC43, CCNC, CCND2, CCNT1, CD2BP2, CDC42SE1, CDCA2, CDIN1, CDK2AP1, CDK5RAP2, CDK6, CDKN2AIP, CDS2, CENPF, CENPX, CEP131, CEP135, CEP55, CERCAM, CHCHD3, CHRNG, CIMIP2A,
CIRSR, CIT, CLK2, CNOT11, CNOT2, CNPY2, COA3, COA5, COA7, COASY, COG2, COG4, COG5, COG6, COIL, COPS9, COQ2, COQ5, COQ7, COX10, COX11, COX18, COX4I1, COX5B, COX6B1,
COX6C, COXFA4, CPD, CPM, CRAMP1, CREBBP, CS, CTAGE9, CTBP2, CUX1, CXXC1, CYC1, CYRIA, DDX1, DHX30, DICER1, DLL1, DMAC1, DNAAF5, DNAJA1, DNAJB12, DOT1L, DPH6, DPY30, DROSHA,
DUS1L, DUXA, EAF1, EARS2, EDC4, EED, EEFSEC, EHMT2, EIF4E2, EMC1, EMC2, EMC4, EMC6, EOGT, EP300, EPC1, EPOP, ERAL1, ERCC1, ERCC4, EXOC8, EXT1, EXTL2, EZH2, FAAP100,
FAM120A, FAM168A, FAM219A, FAM50A, FAM91A1, FANCE, FANCF, FANCI, FANCM, FARS2, FASN, FASTKD5, FBLIM1, FBXL14, FBXW7, FCHO2, FDX1, FERMT2, FGF8, FGFR4, FIGNL1, FKBP1A, FLII, FOSL2, FOXO3,
FOXRED1, FSCN2, FUBP1, FURIN, GARIN1A, GATAD2A, GCN1, GCSH, GET1, GET4, GFM1, GIGYF2, GLMN, GLRX3, GLRX5, GON4L, GOT2, GPATCH1, GRSF1, H1-2, H1-4, H2AC25, H2BC17, HARS2, HDAC2,
HDAC8, HEATR6, HEMK2, HIGD2A, HIKESHI, HJV, HNRNPA1, HNRNPD, HRAS, HSD17B10, HSD17B12, HSF1, HSP90AA1, HSPA14, HUS1, IER3, IGF1R, IGFN1, IMMT, IMPDH2, INSR, INTS10, INTS15, IRS2, ITCH,
ITGB5, JADE1, JUN, KAT7, KBTBD2, KCTD10, KDM8, KDSR, KEAP1, KIF14, KIF18B, KLF16, KMT2A, KNTC1, KRAS, KRT33A, KRTAP10-9, KRTAP12-4, KRTAP4-3, KRTAP5-1, KRTCAP2, LAMTOR4, LARS2, LCE3A, LCN6,
LCN8, LFNG, LGALS7B, LIAS, LIPT2, LLPH, LMTK1, LRRC45, LSM12, LST1, LUC7L2, LYZ, MAFG, MAP2K3, MAP3K4, MAPK14, MAPKAPK2, MARCHF4, MARCHF5, MBD3, MBNL1, MBTPS2, MCAT, MCMBP, MDH2,
MDM2, MEAF6, MECR, MED13, MED15, MED19, MED24, MED25, MEGF10, MEN1, METTL1, METTL15, METTL17, MIB1, MICOS10, MICOS13, MIOS, MIPEP, MMGT1, MPRIP, MRE11, MRM2, MRPL12, MRPL13, MRPL14,
MRPL15, MRPL16, MRPL17, MRPL19, MRPL2, MRPL23, MRPL24, MRPL28, MRPL3, MRPL40, MRPL46, MRPL47, MRPL48, MRPL50, MRPL51, MRPL54, MRPL58, MRPL9, MRPS15, MRPS18B, MRPS25, MRPS26, MRPS27, MRPS28, MRPS31,
MRPS6, MRPS7, MSL1, MTERF3, MTHFD1, MTIF2, MTMR6, MTRF1L, MYBL2, MYCN, MYO18A, MYOD1, MYOG, MZF1, NAF1, NCKAP1, NCOA1, NDE1, NDUFA1, NDUFA10, NDUFA2, NDUFA6, NDUFA8, NDUFAF3, NDUFAF4,
NDUFAF7, NDUFB11, NDUFB4, NDUFB5, NDUFB6, NDUFB8, NDUFC1, NDUFS1, NDUFS2, NDUFS3, NDUFS7, NDUFV1, NDUFV2, NF2, NFIB, NGRN, NIPBL, NISCH, NOA1, NPB, NPEPPS, NR2C2AP, NSMCE1, NSMCE2, NSUN4,
NUTM2A, NXT1, OCLN, OGA, OLA1, OLFML3, OR1E2, OR2C3, OR2T2, OR2T27, OR2T35, OR4K1, OXLD1, OXSM, P3H1, P4HTM, PAQR6, PAX3, PAXIP1, PCDH7, PCGF1, PDCD5, PDCD6IP, PDCL, PDE12,
PDS5A, PDSS1, PEF1, PET117, PEX11B, PFDN4, PGAP6, PGBD2, PIGH, PIGY, PIK3CA, PIK3R4, PIM3, PLCG1, PNKP, POFUT4, POLG, POLG2, POLQ, POLR1G, POT1, POU2F1, PPA2, PPM1D, PPM1G,
PPP1R27, PPP2R2A, PRAMEF18, PRCC, PRDM10, PRDX2, PRORP, PRPF39, PSMF1, PSMG1, PSTK, PTAR1, PTCD1, PTMS, PTP4A2, PTTG1, PUM1, PUS1, PYCR1, PYURF, QKI, QRSL1, RAB10, RAB6A, RABIF,
RAC3, RANBP1, RANBP3, RARS2, RASD2, RBFA, RBM10, RBM5, RBPJ, RBSN, RCC1L, RCOR1, RCOR2, RER1, REV3L, REXO2, RFC1, RGP1, RHBDF1, RHOF, RICTOR, RMI2, RNASEH1, RNASEH2A, RNASEH2C,
RNF11, RNF123, RNF40, RPIA, RPP25L, RPUSD4, RRAD, RSAD1, RSRC2, RTN4IP1, RTTN, RUNX2, SACK1E, SCG5, SCNM1, SCO1, SCYL1, SDHB, SEPHS2, SEPSECS, SERP1, SETD1B, SETD2, SETD5, SH3BP5L,
SIGLEC11, SIMC1, SIRT7, SIVA1, SLC25A1, SLC25A10, SLC25A19, SLC25A26, SLC25A37, SLC25A51, SLC30A9, SLC35A1, SLC35A2, SLC35B2, SLC35E3, SLC39A10, SLC3A2, SLC7A1, SLC9A3, SLIRP, SLX4, SMARCA4, SOS1, SOX8, SPECC1L,
SRD5A3, SSBP1, SSH2, SSR1, SSR2, SSX5, ST3GAL4, STAG2, STAT5A, STEEP1, STN1, STT3A, STT3B, SUPT20H, SUZ12, SVBP, TADA1, TADA2A, TADA2B, TADA3, TAF13, TAF5L, TAF6L, TAFAZZIN, TBC1D23,
TCF12, TDP2, TECR, TEDC1, TEDC2, TEFM, TEKT2, TEN1, TEPSIN, THAP5, THOC6, THRA, TIMMDC1, TM9SF2, TMEM167A, TMEM240, TOMM70, TOR2A, TPRKB, TRIM61, TRIM9, TRMT10C, TRMT61A, TRNAU1AP, TSC22D2,
TSEN34, TSLIG3B, TUBB4B, TUBD1, TUBE1, TWNK, TXNDC9, TXNRD1, TYRO3, UBE2J2, UBE2Q1, UBE3D, UBR5, UNC50, UQCR10, UQCRB, UQCRQ, USE1, VCF2, VEZT, VMA21, VOPP1, VPS4A, VPS53, VPS54,
VTI1B, WAPL, WARS2, WASHC2C, WDR11, WDR26, WDR38, WDR4, WDR48, WDTC1, XRCC1, XRCC2, XRCC4, XYLT2, YEATS2, YTHDF2, ZBTB18, ZBTB45, ZC3H4, ZEB1, ZEB2, ZFC3H1, ZMYND8, ZNF236, ZNF687,
ZNG1A, ZRANB2
